GO term: phosphatidylserine binding
Species: Saccharomyces cerevisiae S288C
Database: Gene Ontology annotations
Description: Binding to phosphatidylserine, a class of glycophospholipids in which a phosphatidyl group is esterified to the hydroxyl group of L-serine.
Identifier: GO:0001786
Parent terms: is a phospholipid binding; is a anion binding; is a modified amino acid binding
Aspect: molecular function
Evidence codes: IDA direct assay; IEA electronic annotation; IMP mutant phenotype; ISA sequence alignment

Genes annotated directly (10):
- ADA2 (chromatin-binding transcription regulator ADA2): enables, IDA PMID:18950642; IMP PMID:18950642
- CCZ1 (Ccz1p): enables, IDA PMID:24413168
- KCC4 (serine/threonine protein kinase): enables, IDA PMID:21145462
- LAM6 (Lam6p): enables, IDA PMID:40902976
- MGM1 (dynamin-related GTPase MGM1): enables, IDA PMID:19236101
- MON1 (guanine nucleotide exchange factor MON1): enables, IDA PMID:24413168
- NPC2 (sterol transporter): enables, IDA PMID:33141558
- OSH6 (oxysterol-binding protein OSH6): enables, IDA PMID:23934110; IEA
- OSH7 (oxysterol-binding protein related protein OSH7): enables, IDA PMID:23934110; IEA; ISA PMID:11238399
- VPS501 (sorting nexin family protein): enables, IDA (part of regulation of TORC1 signaling; occurs in vacuolar membrane) PMID:35098628
